regulation of nucleotide metabolic process
Homo sapiens, Harmonizome dataset GO Biological Process Annotations 2015

Any process that modulates the frequency, rate or extent of the chemical reactions and pathways involving nucleotides. (Gene Ontology, GO_0006140)

Link: http://amigo.geneontology.org/amigo/term/GO:0006140
Set type: biological process

Genes (169):
CHRM2, PRKCA, LHCGR, TIMP2, GPR87, ADORA2A, SLC25A23, CALCR, DRD1, GLP1R, PDE5A, NOS2, ATP5IF1, GUCA1C, ABCA1, DNAJC15, HRH3, CHRM3, DRD2, GRM8, ADCYAP1R1, GUCA2A, EDNRB, VEGFA, HTR4,
DRD3, ADCY7, EGLN1, MRAP, MTNR1A, AIPL1, UQCC2, PTGIR, PARK7, HTR1B, VIPR2, ADORA3, ME2, DRD4, MC5R, ADCYAP1, GPR52, GHRH, GNAI2, CXCL10, PTK2B, GNG7, LTB4R2, CEP290, GUCY1A1,
PINK1, ME1, RACK1, FLCN, SLC25A33, TSHR, INSL3, NPR1, ADRB1, FSHR, GSK3A, TAAR6, NPR3, APOE, GRM3, WNT5A, MC1R, SNCA, THBS1, GRM2, RAMP2, CALCRL, PPIF, CHRM5, TAAR2,
ATP7A, TAAR1, GIPR, GHRHR, P2RY13, PPARGC1A, GUCA1B, NOS3, RCVRN, MC2R, GUCA2B, DRD5, RLN2, CRH, CAP1, ADRA2A, ADORA2B, NTRK2, MLXIPL, NF1, MC3R, NPY2R, NTRK1, CXCL9, NPPC,
PF4, GUCY1A2, SSTR4, HRH1, EDNRA, CCR2, CHRM4, VIP, TAAR5, EDN1, AVPR2, CDA, GNAL, AKAP6, APLP1, MAPK7, MRAP2, RAF1, ADRB3, GABBR1, GALR1, GPR65, RAMP1, RXFP2, NPFFR2,
PDE2A, HRH2, GPR3, TAAR8, AVP, OSTN, FZD2, AKAP5, GRM7, ACR, PKD2, GABBR2, NHERF4, ADRB2, CALCA, MC4R, PID1, CRHR1, OPRM1, GALR2, HRH4, PTHLH, GUCA1A, GPER1, CXCL11,
CHRM1, HTR1E, ADM, PALM, P2RY11, GALR3, GPR21, RAPGEF3, GCG, UCN, PTH, CAP2, PGAM1, NOS1, GPR161, GNAI3, OXER1, AKAP12, RUNDC3A
